NONHSAG040291
Homo sapiens, miEAA, NPInter precursor

microRNAs (2):
- hsa-mir-320a
- hsa-mir-98
